Organism: Homo sapiens
Source: Harmonizome dataset DisGeNET Gene-Disease Associations
Set type: disease
Association: gene-disease associations curated from genetic association studies
Measurement: genetic association by data aggregation from genome-wide association and other genetic association studies

Genes (103):
TH, SNCG, CRYBB2, ESR1, KCNQ2, PHOX2B, MSC, KCNK13, HSPA4, HSPA1A, HCN2, SLC6A11, NGF, NTF3, ABCA1, CALCA, MAPK1, LGMN, MAPK3, CCL2, SYP, TLR4, MAOB, IDE, CEBPB,
GPHN, GFAP, OPRM1, TLX3, NPR2, NOS1, CGB5, PRNP, HSPA1B, POU4F1, SLC6A13, PARP1, CIC, RCAN1, TRPV1, METRNL, PLXNA2, CBS, MCF2L2, BDNF, GDNF, OPN5, MMP9, TSPO, EPHB2,
SLC17A6, HSF1, GRM5, GNAT3, TRPV3, CALB2, CGB8, EDNRA, GJA1, DBN1, TP53, CGA, CDK5, TNF, TRAM1, OPA1, ENO1, PRKCA, TAC1, GRIN2A, THY1, SFRP2, ATPSCKMT, SLN, RUNX2,
KCNK10, MYOC, GABPA, LOC102724560, NGFR, PMP22, TET1, VSNL1, CGB3, ARHGAP4, SMARCA4, CASP3, MPZ, HMOX2, FOLH1, MYD88, OPTN, SLC6A1, HCN1, ZIC2, OPN4, NFE2L2, GRIN2B, NES, ANXA1,
EDNRB, SLC25A37, COL11A2

Gene list: Myxoid Cyst
Link: https://www.disgenet.org/browser/0/1/0/C1258666
